Organism: Candida parapsilosis CDC317
Source: Gene Ontology annotations
Aspect: biological process
Evidence codes: IEA electronic annotation

Genes annotated directly (1):
- RHB1 (putative GTPase): acts upstream of or within, IEA

GO term: positive regulation of TORC1 signaling
Any process that activates or increases the frequency, rate or extent of TORC1 signaling.
Identifier: GO:1904263
Synonyms: positive regulation of TORC1 signal transduction; up regulation of TORC1 signal transduction; up regulation of TORC1 signaling; up-regulation of TORC1 signal transduction; up-regulation of TORC1 signaling; upregulation of TORC1 signal transduction
Parent terms: is a positive regulation of TOR signaling; is a regulation of TORC1 signaling
Regulates: positively regulates TORC1 signaling
